microRNA set: NONMMUG009468
Species: Mus musculus
Database: miEAA, NPInter mature

microRNAs (1):
mmu-miR-409-3p
